# resistance to chemicals: decreased (cordycepin | inorganic phosphate)

Organism: Saccharomyces cerevisiae S288C
Source: Saccharomyces Genome Database phenotype annotations

Genes whose perturbation gives this phenotype (1):
- PHO80 (Pho80p): null, classical genetics PMID:18033801

Parent terms: is a resistance to chemicals: decreased
